# MP:0003886 abnormal embryonic epiblast morphology

Organism: Mus musculus
Source: Enrichr library MGI Mammalian Phenotype 2017
Set type: genes associated with a phenotype

Genes (34):
- Pofut2 (protein O-fucosyltransferase 2)
- Rnf2 (ring finger protein 2)
- Hif1a (hypoxia inducible factor 1, alpha subunit)
- Acvr1b (activin A receptor, type 1B)
- L3mbtl2 (L3MBTL2 polycomb repressive complex 1 subunit)
- Foxd3 (forkhead box D3)
- Hnf1b (HNF1 homeobox B)
- Acvr1 (activin A receptor, type 1)
- Wnt3 (WNT family member 3)
- Sall4 (spalt like transcription factor 4)
- Rangap1 (RAN GTPase activating protein 1)
- Dido1 (death inducer-obliterator 1)
- Prickle1 (prickle planar cell polarity protein 1)
- Apc (APC, WNT signaling pathway regulator)
- Fermt2 (fermitin family member 2)
- Fgfr1 (fibroblast growth factor receptor 1)
- Rac1 (Rac family small GTPase 1)
- Crb2 (crumbs family member 2)
- Ilk (integrin linked kinase)
- Pik3c3 (phosphatidylinositol 3-kinase catalytic subunit type 3)
- Taf10 (TATA-box binding protein associated factor 10)
- Smad2 (SMAD family member 2)
- Apex1 (apurinic/apyrimidinic endonuclease 1)
- Mga (MAX gene associated)
- Zic3 (zinc finger protein of the cerebellum 3)
- Bmpr2 (bone morphogenetic protein receptor type 2)
- Adamts9 (ADAM metallopeptidase with thrombospondin type 1 motif 9)
- Fgf8 (fibroblast growth factor 8)
- Smad1 (SMAD family member 1)
- Rybp (RING1 and YY1 binding protein)
- Smad4 (SMAD family member 4)
- Cops3 (COP9 signalosome subunit 3)
- Dpy30 (dpy-30, histone methyltransferase complex regulatory subunit)
- Dab2 (disabled 2, mitogen-responsive phosphoprotein)
